DDO (Homo sapiens): relations recorded in curated interaction databases

DDO interacts with CFTR (IntAct) [PMID 31324722]; COPS5 (IntAct/BioGRID) [PMID 21988832]; PEX5 (BioGRID/HPRD) [PMID 9820813, 20178365].